dicarboxylic acid transmembrane transporter activity
Schizosaccharomyces pombe, Gene Ontology annotations

Enables the transfer of dicarboxylic acids from one side of a membrane to the other. A dicarboxylic acid is an organic acid with two COOH groups.

Identifier: GO:0005310
Parent terms: is a carboxylic acid transmembrane transporter activity
Child terms with annotated genes: L-glutamate transmembrane transporter activity (2); alpha-ketoglutarate transmembrane transporter activity (2); C4-dicarboxylate transmembrane transporter activity (4); isopropylmalate transmembrane transporter activity (1); malonate(1-) transmembrane transporter activity (1)
Aspect: molecular function
Evidence codes: NAS non-traceable author statement

Genes annotated directly (1):
- SPOM_SPBC365.16 (uncharacterized protein): enables, NAS

Further genes annotated to more specific terms (6):
- oac1 (anion transporter)
- odc1 (2-oxoadipate/2-oxoglutarate transporter)
- avt5 (vacuolar amino acid transmembrane transporter Avt5)
- mae1 (plasma membrane malate/succinate:proton symporter Mae1)
- yhm2 (tricarboxylic acid transporter)
- SPOM_SPCC794.06 (TDT malic acid transporter)
